Organism: Gallus gallus
Source: Gene Ontology annotations
Aspect: molecular function
Evidence codes: IBA biological aspect of ancestor; IEA electronic annotation

Genes annotated directly (1):
- SLC38A6 (solute carrier family 38 member 6): enables, IEA

Genes annotated directly: enables, IBA; IEA (4):
- SLC1A3 (solute carrier family 1 member 3)
- SLC25A22 (solute carrier family 25 member 22)
- SLC1A2 (solute carrier family 1 member 2)
- SLC1A1 (solute carrier family 1 member 1)

Genes annotated directly: enables, IBA (5):
- SLC1A7 (solute carrier family 1 member 7)
- SLC1A4 (solute carrier family 1 member 4)
- SLC25A12 (solute carrier family 25 member 12)
- LOC428322 (excitatory amino acid transporter 5-like)
- SLC17A8 (solute carrier family 17 member 8)

Further genes annotated to more specific terms (1):
SLC7A11

GO term: L-glutamate transmembrane transporter activity
Enables the transfer of L-glutamate from one side of a membrane to the other. L-glutamate is the anion of 2-aminopentanedioic acid.
Identifier: GO:0005313
Parent terms: is a dicarboxylic acid transmembrane transporter activity; is a acidic amino acid transmembrane transporter activity; is a L-amino acid transmembrane transporter activity
Child terms with annotated genes: high-affinity L-glutamate transmembrane transporter activity (3); cystine:glutamate antiporter activity (1); L-glutamate:proton antiporter activity (1); L-glutamate uniporter activity (1)
